Curated Gene Ontology annotations of one organism
Evidence codes: EXP inferred from experiment; IDA direct assay; IMP mutant phenotype; ISS sequence or structural similarity; NAS non-traceable author statement; TAS traceable author statement

ATP binding (molecular function, GO:0005524)
- lovB (Lovastatin nonaketide synthase, polyketide synthase component): enables, NAS PMID:10381407

NADPH binding (molecular function, GO:0070402)
- lovC (Lovastatin nonaketide synthase, enoyl reductase component lovC): enables, IDA PMID:22733743

S-adenosylmethionine-dependent methyltransferase activity (molecular function, GO:0008757)
- lovF (Lovastatin diketide synthase lovF): enables, IDA PMID:21069965; enables, IDA PMID:19530726
- lovB: enables, IDA PMID:19900898; enables, NAS PMID:10381407

acyltransferase activity (molecular function, GO:0016746)
- lovD (Monacolin J acid methylbutanoyltransferase): enables, IDA PMID:19875080

acyltransferase activity, transferring groups other than amino-acyl groups (molecular function, GO:0016747)
- lovF: enables, IDA PMID:19530726; enables, IDA PMID:21069965
- lovB: enables, IDA PMID:19900898

endo-1,4-beta-xylanase activity (molecular function, GO:0031176)
- xlnC (Probable endo-1,4-beta-xylanase C): enables, ISS

enoyl-[acyl-carrier-protein] reductase (NADH) activity (molecular function, GO:0004318)
- lovC: enables, IDA (part of lovastatin biosynthetic process) PMID:10334994

heme binding (molecular function, GO:0020037)
- lovA (Dihydromonacolin L monooxygenase LovA): enables, TAS PMID:21495633

inositol hexakisphosphate 3-phosphatase activity (molecular function, GO:0016158)
- phyA (Phytase A): enables, EXP PMID:9925555; enables, EXP PMID:9025298

iron ion binding (molecular function, GO:0005506)
- lovA: enables, TAS PMID:21495633

lovastatin nonaketide synthase activity (molecular function, GO:0050637)
- lovC: enables, EXP PMID:33558520; enables, EXP PMID:10334994
- lovB: enables, IDA PMID:19900898; enables, EXP PMID:33558520; enables, EXP PMID:10334994

monooxygenase activity (molecular function, GO:0004497)
- lovA: enables, IDA PMID:21495633

oxidoreductase activity (molecular function, GO:0016491)
- lovC: enables, IDA PMID:22733743
- lovF: enables, IDA PMID:19530726; enables, IDA PMID:21069965
- lovB: enables, IDA PMID:19900898

polyketide synthase activity (molecular function, GO:0016218)
- lovF: enables, IDA (part of lovastatin biosynthetic process; has input acetyl-CoA; has input malonyl-CoA; has output 2-methylbutyrate) PMID:19530726
- lovB: enables, IDA (part of lovastatin biosynthetic process; has input malonyl-CoA; has input S-adenosyl-L-methioninate; has output O-[S-(dihydromonacolin L carboxy)pantetheine-4'-phosphoryl]-L-serine(1-) residue) PMID:10334994

thiolester hydrolase activity (molecular function, GO:0016790)
- lovG (Dihydromonacolin L-[lovastatin nonaketide synthase] thioesterase): enables, IDA (part of lovastatin biosynthetic process; has input O-[S-(dihydromonacolin L carboxy)pantetheine-4'-phosphoryl]-L-serine(1-) residue; has output dihydromonacolin L carboxylate) PMID:23653178

Golgi lumen (cellular component, GO:0005796)
- tyrP (Tyrosinase P): located in, EXP PMID:29270299; located in, EXP PMID:27133313

cytoplasm (cellular component, GO:0005737)
- melA (Aspulvinone E synthetase melA): located in, EXP PMID:29270299

endoplasmic reticulum lumen (cellular component, GO:0005788)
- tyrP: located in, EXP PMID:27133313; located in, EXP PMID:29270299

extracellular region (cellular component, GO:0005576)
- xlnC: located in, ISS

mitochondrial inner membrane (cellular component, GO:0005743)
- cob (Cytochrome b): located in, ISS

S-adenosylmethionine metabolic process (biological process, GO:0046500)
- lovB: involved in, IDA PMID:19900898

antibiotic biosynthetic process (biological process, GO:0017000)
- lovD: involved in, IDA PMID:19875080

defense response to fungus (biological process, GO:0050832)
- lovD: involved in, IDA PMID:19875080

lovastatin biosynthetic process (biological process, GO:0140735)
- lovC: acts upstream of or within, IDA PMID:10334994
- lovA: acts upstream of or within, IDA PMID:21495633
- lovG: acts upstream of or within, IDA PMID:23653178
- lovF: acts upstream of or within, IDA PMID:19530726
- lovD: acts upstream of or within, IDA PMID:19875080
- lovB: acts upstream of or within, IDA PMID:10334994

malonyl-CoA metabolic process (biological process, GO:2001293)
- lovF: involved in, IDA PMID:19530726

polyketide biosynthetic process (biological process, GO:0030639)
- lovC: involved in, IDA PMID:22733743
- lovA: involved in, IDA PMID:21495633
- lovF: involved in, IDA PMID:19530726; involved in, IDA PMID:21069965
- lovD: involved in, IDA PMID:19875080
- lovB: involved in, IDA PMID:19900898; involved in, IMP PMID:10381407

xylan catabolic process (biological process, GO:0045493)
- xlnC: involved in, ISS

Organism: Aspergillus terreus
